ZFAT (zinc finger and AT-hook domain containing)
Homo sapiens, ChEA3 tissue library, liver

Content: genes co-expressed with the factor in samples of this tissue

Co-expressed genes (300):
CSPG4P11 PARGP1 CASP8AP2 PRIM2 SMG1P6 ZC3H10 PARG CSNK1G1 AC092835.2 STRIP1 RP11-100G15.12 DNM1P51 INSL6 CHFR HMGN2P28 RP11-458D21.5 BMS1P4 VPS11 DFFBP1 RP11-55J15.2 RP11-104G3.2 MRPS31P4 ULK4P2 SMURF2P1 RAB40AL
AC092798.2 BMS1 RP3-454G6.2 SUGT1P3 RP11-381O7.3 RBBP4P2 HAPSTR1 PCBP2P1 RP3-465N24.5 CTB-20D2.1 AC004381.8 CA5B HMGN2P35 BMS1P2 KIF27 RPL23AP34 SUGT1P1 AC243587.1 HMGN2P5 CEP164P1 H3-7 BEND3P3 RP3-449O17.1 CCDC150P1 PTCHD3P1
RP11-23J9.7 ALG10 CTC-250P20.2 CC2D2B NBPF1 RP11-407P15.1 NUS1P2 CHRNB2 ZNRF2P2 MATN1 GPR79P RIOX1 FAM91A1 RPSAP41 AC010642.2 H3P4 BP-2171C21.2 CLCP1 RP11-574E24.3 HNRNPA1P62 ZNF512 MRPL35P3 RP11-330M2.4 RP11-885B4.2 LMAN1L
RP11-141C7.5 RP11-403I13.4 CPSF1P1 RP11-27I1.4 PAX9 CTD-2666L21.1 FBP2 AC213203.1 IDI2 ST3GAL1P1 RP11-23J9.6 RP11-1281K21.2 GAPDHS CTD-2313N18.7 PFN1P3 RP11-508N22.9 RPS21P4 PCBP2 GNRHR RP11-84A14.6 ZNF705EP RPL13AP6 OR2C3 FAM91A3P RPL13P6
SCGB1A1 AC005779.2 ENPP7P4 RP11-236F9.2 SLC30A5 RP11-343C2.9 TEX12 MUC22 YTHDF3 RP11-307N16.6 HNRNPCP2 AC007228.8 DCP1A CTD-2547E10.6 RP11-403I13.9 BMS1P21 AC018735.1 RP11-727A23.1 UBE2L2 RP11-495P10.10 RP11-382B18.5 AC130709.1 RP11-1221G12.2 RP11-157L3.6 SPINK7
ANKRD7 PFN1P4 XX-FW81066F1.2 FAM25A API5P2 EEF1DP2 CCDC179 HCG22 OR2A1 ZNF518A DEFB109D PPP1R2P2 RPL23AP53 ANKRD20A17P RP11-343C2.7 RP11-69H7.2 RP11-274B21.13 RPL23AP51 MED28P7 RP11-342A23.1 AC007389.1 SPTLC1P1 RP11-697N18.3 RP11-741G21.1 RP5-937E21.8
HSFY2 ST13P5 RP4-614O4.11 RP11-15B24.3 PFN1P6 RP11-475I24.9 AL365273.1 MBLAC1 GJA9 RP11-262H14.11 RP11-303G3.6 AC018804.6 RP13-210D15.4 CLCA4 SCAMP1 CTD-2285G11.1 TRIM26BP PSMB3P2 NKAPP1 BMS1P7 CH17-478G19.2 CLDN34 RP11-252A24.2 RP11-123K3.4 PKD1L3
RP11-576N17.3 OR5AK2 PSPC1P1 ALX3 SIGLEC22P FADS2B RP11-478C6.2 RP11-346J10.2 RP11-369J21.13 ENPP7P1 MIPEPP3 RP11-212P7.1 WASHC2FP ADAD2 CTD-2207L17.1 RP11-723O4.3 AP002884.2 ASB15 AC027682.1 RP11-98L12.2 ADRB3 RP11-25H11.1 HMGN2P38 GLUD1P6 OR6M3P
C3orf80 ESRRAP2 RP11-353N4.5 PGBD4P3 LINC00674 TSSK1B GLUD1P3 PPP1R2 RP11-322E11.6 IMPA1P1 ZNF705A RPL23AP11 RP11-295H24.3 UHRF2P1 RP11-128B16.5 GCSHP3 BEND3P1 SVIL2P RP11-206L10.8 RP11-572F4.1 OAZ3 CATSPERZ SLC6A21P AC023908.1 OR5BK1P
RP11-10G12.2 RSU1P3 RP5-1065J22.4 IFITM4P RP11-763B22.3 LRRC77P HMGB3P20 GHRL OFD1P6Y RP11-1036E20.7 ANTXRLP1 RP11-553K23.2 CALML3 ZNF839P1 TRGV1 RP11-145E5.5 CCPG1 VSTM2A SPDYE18 AC010547.9 RP11-73B2.6 RP11-143H17.1 BP-2189O9.2 RP11-605P22.1 FAM25BP
RP13-33H18.1 PGA5 HNRNPA1P7 LINC03124 CTC-312O10.2 RP11-464D20.2 BMS1P22 ERICH6 XX-CR54.1 RPS10P16 RPL13AP25 ADIPOQ HMGN2P27 AC025263.3 DEFB109B SEPTIN7P6 CFAP99 ATE1OSP RP11-77K12.5 ZFP92 C6orf47 CD99P1 FAM238A TSSK2 C1QTNF9B
AC000095.12 NBPF5P RP11-551L14.4 FDPSP7 RP11-6B6.3 ULK4P1 RP11-690I21.3 CENPN OR10J7P FOXD3 CSNK2A3 FXYD6-FXYD2 MYH2 AC093724.2 RP11-686G8.1 GOLGA8M COX7BP2 AC093642.5 PDZK1P1 TMED11P C5orf67 RP13-228J13.10 SAA2-SAA4 RP11-58C22.1 AC009120.3
